Relations of Homo sapiens ZFP37 in MSigDB transcription factor motif sets, through Pathway Commons

ZFP37 has its expression controlled by YY1.